Transcription factor: ETV6 (ETS variant transcription factor 6)
Species: Homo sapiens
Database: TFLink, small-scale evidence

Targets (5):
- GAS2 (growth arrest specific 2): inferred by curator [TRRUST]; PMID 29087512, 20679491
- IGFBP5 (insulin like growth factor binding protein 5): inferred by curator [TRRUST]; PMID 17242174, 29087512
- CDKN1A (cyclin dependent kinase inhibitor 1A): inferred by curator [TRRUST]; PMID 16828711, 29087512
- MAD2L1 (mitotic arrest deficient 2 like 1): inferred by curator [TRRUST]; PMID 29087512, 20190817
- BBC3 (BCL2 binding component 3): chromatin immunoprecipitation assay, inferred by curator [GTRD, TRRUST]; PMID 16828711, 29087512, 27924024
